CHPF2
Homo sapiens, miEAA, miRTarBase mature

microRNAs (9):
- hsa-miR-766-3p
- hsa-miR-10b-5p
- hsa-miR-98-5p
- hsa-miR-671-5p
- hsa-miR-671-3p
- hsa-miR-193b-3p
- hsa-miR-125b-5p
- hsa-miR-339-5p
- hsa-let-7b-5p
